Gene list: Ectrodactyly polydactyly
Species: Homo sapiens
Database: Enrichr library Rare Diseases AutoRIF ARCHS4 Predictions
Set type: genes associated with a disease
Resource: https://amp.pharm.mssm.edu/geneshot/

Genes (200):
ABL1, ACTN1, ADAM9, ADAMTS2, ADAMTS7, ADGRA2, AFAP1, AJUBA, AMOTL1, APP, ARHGAP23, ARHGEF17, B4GALT2, BCAR1, BMP1, CALD1, CALU, CAVIN1, CCN1, CCND1, CD151, CD248, CD276, CD81, CDC42BPB,
CDH11, CDH3, CERS3, CHPF, CHPF2, CHST3, CLCA2, CLIC4, CLMP, CNOT12, COL12A1, COL16A1, COL17A1, COL18A1, COL1A1, COL1A2, COL4A2, COL5A1, COL5A2, COL6A1, COL6A2, COL6A3, COL7A1, CREB3L1, CRIM1,
CTNNA1, CTNND1, DAB2IP, DAG1, DAPK3, DBN1, DDR2, DKK3, DSC3, DSG3, DSP, EFEMP2, EHD2, EMILIN1, EPHB4, EVC, EXT1, EXT2, FBLIM1, FBLN2, FBN1, FERMT2, FKBP10, FLNA, FN1,
FRMD6, FSCN1, FSTL1, FZD2, FZD7, GALNT2, GANAB, GAS6, GNG12, GPC1, GPR107, GPR176, GREM1, HDLBP, HEG1, IFFO2, IGFBP4, IRS1, ITGB1, ITGB5, KIRREL1, KRT14, LAMB1, LAMB2, LAMC1,
LOX, LOXL1, LOXL2, LRP1, LTBP1, LTBP2, LZTS2, MAP4, MARVELD1, MEGF8, MFGE8, MICALL1, MMP14, MMP2, MRC2, MRGPRF, MXRA8, MYL9, MYO1B, MYO1C, MYOF, NACC1, NDST1, NECTIN1, NFATC4,
NFE2L1, NIBAN2, NID1, NLGN2, NOTCH3, NXN, OSMR, P3H3, PAMR1, PARVA, PCDHGB5, PCOLCE, PDGFRB, PERP, PKP1, PLOD1, PLXNA1, POFUT2, PRRX1, PRRX2, PTK7, PTPRK, PXDC1, PXDN, RAB11FIP5,
RAI14, RARG, RCN3, RRBP1, SACK1G, SASH1, SCARF2, SDC1, SEC61A1, SELENON, SEMA3F, SEPTIN10, SERPINB5, SERPINH1, SFN, SFRP1, SH2D5, SH3BP4, SH3PXD2A, SH3PXD2B, SHC1, SKI, SLC12A4, SLC39A7, SMTN,
SNX33, SPARC, STC2, SYDE1, TAGLN, TEAD1, TEAD2, THBS1, THY1, TIMP2, TMEM184B, TNC, TPM4, TRAM2, TRIM29, TTYH3, TUBB6, TWIST2, UBFD1, VASN, VCL, VEGFC, WNT5B, YAP1, ZC3H7B
